Organism: Homo sapiens
Source: MSigDB 2026.2.Hs, GO molecular function

Members (5):
ACAD9, ACAD11, ACADL, TECR, ACADVL

Gene set: GOMF_VERY_LONG_CHAIN_FATTY_ACYL_COA_DEHYDROGENASE_ACTIVITY
very-long-chain fatty acyl-CoA dehydrogenase activity
Exact source: GO:0017099
